Organism: Mus musculus
Source: MSigDB 2026.2.Mm, GO molecular function

Members (9):
Akap8, Mapt, Tti1, Map2, Map4, Telo2, Atpaf1, Lima1, Map7d2

Set: GOMF_PROTEIN_CONTAINING_COMPLEX_STABILIZING_ACTIVITY
protein-containing complex stabilizing activity
Exact source: GO:0140777
